Gene set: MAX myocyte mm9
Species: Mus musculus
Database: Enrichr library ENCODE TF ChIP-seq 2015
Set type: target genes near binding peaks of a transcription factor in ChIP experiments
Resource: http://genome.ucsc.edu/ENCODE/downloads.html

Genes (1158):
Gas5, Secisbp2, Alg8, Gid4, 2410006H16Rik, Emp3, Wdr18, Cstf1, Foxo3, Klf10, Chst12, 2410002F23Rik, Cfap20, Eif4h, R3hcc1, Akt1s1, Cttnbp2nl, Suds3, Nat10, Angptl4, Cdca2, Rnmt, Fam174c, Akr1b1, Micu2,
Fam216a, Brca2, Macrod1, Has2, Kdm3a, 1700113A16Rik, Slc35b1, Ipo13, Ppan, Cfap57, Nol12, Aimp1, Cand1, Dym, Wdr12, Usp1, Stt3a, Stmp1, Fmnl3, Psmb3, Mmachc, Eprs1, Clhc1, Smyd5, Dph1,
Clpp, 1700120C14Rik, Psmd5, Polr1b, Eif1a, Adk, Insig1, Mrpl1, Prkar1a, Slc3a2, Trap1, Gm5113, Snhg9, Mttp, E230016M11Rik, Bckdha, Klf16, Hnrnpa1, Krr1, Mcm3, Recql5, Cct8, S100a13, Arel1, Cfap96,
Carf, Mycl, Lpin3, Zbtb40, Nsfl1c, Senp2, Zfp317, Gtpbp4, Adm2, Map2k3, Dcp2, Gprin1, Tmem209, Gar1, Max, Pcx, Utp23, Grwd1, Mims1, Slc25a26, Snora34, Psmg2, Surf2, Seh1l, Snord110,
Snora64, Fam162a, Sars1, Nol6, Pdcd11, Rpl27, Adamts6, Fam91a1, Pop7, Rps9, Mettl23, Mars1, Klhl21, Tmed2, Serpinf1, Cops2, Cry2, Cr1l, Brat1, E130317F20Rik, Zfand5, Eaf2, Trib1, Dctn1, Mrpl11,
Rpp38, Zmat3, Cdc20, Stat3, Dnajc27, Abraxas1, Ptbp1, Snrnp48, Adissp, Dhx33, Cipc, 1110038B12Rik, Dnajb9, Vti1b, Rps6ka2, Mical1, Mrps7, Rrp15, Pop1, Wdr89, Pex39, Tef, Pcnx3, Rad51b, Nle1,
Vps51, Mrm1, Orai2, Tsn, Alg2, Stam2, Proser1, Pbrm1, Mtbp, Dhx38, Slc60a2-ps2, Grk4, Slc25a32, Shmt1, Git1, Maff, Rpusd2, Gnl3, Rrp12, Cnnm2, Mettl17, Telo2, Hs2st1, Exosc5, Elovl1,
Ccdc134, Set, Pcbp1, 4930429B21Rik, Dclre1c, Clns1a, Dtymk, Tmem167b, Tut1, Zfp35, Mir7b, Cog4, Dcaf11, Dnaaf10, Arf6, Slc20a2, Bysl, Kifc1, Ubqln4, Rcc2, Mphosph10, Rpl12, Ube2q1, Ndrg1, Rnps1,
Letm2, Ruvbl2, Elac2, Nhlrc3, C130036L24Rik, Apex1, Ppp1r15b, Snhg1, Higd2a, Slc25a29, Polr2e, Pfkl, Mcee, Cebpz, Saysd1, Kpnb1, Polr3b, Rpl35a, Pdzd8, Hspa9, Vgll4, Eif4enif1, Gpalpp1, Pten, Mgme1,
Cnbp, Slc7a11, Hilpda, Amd1, Rbm28, Exosc4, Eif4ebp1, Psme3, Hars1, Taf4b, Ticam1, Kti12, Ndc1, Utp20, Gtf2ird2, Smc2, Use1, Snord72, Laptm4a, Ciart, U05342, Slc7a1, Hjurp, Nucleolin, Rwdd1,
Fntb, Tmed7, Nop2, Ndufaf7, Selenof, Usp36, Kifc5b, Aurka, Ube2b, Irgq, Pin4, Meig1, Foxred2, Stx4a, Eif2b5, Atad3aos, Nktr, Polr2k, Cdv3, Ccne2, Nudt9, Upf2, Gtf3c6, Actr10, Ebna1bp2,
Pycr3, Snora65, Phgdh, Usp16, Anapc15, 2700049A03Rik, Cdc42se1, Dennd6b, Pno1, Tmem208, Eif3d, Lrrc61, Sin3a, Kansl2, Vps37c, Rps28, Ptrh2, Zfp933, Fahd1, Ppp1r7, Nudt13, Rpl21, Nsun4, Scx, Tmem230,
Uspl1, Foxp4, Mxd4, Tln1, Atpaf2, Pask, 4930507D05Rik, Zc3h10, Brd8, Hdac2, Prdx6, Qtgal, Rplp0, Tmem11, 5430416N02Rik, Selenow, Suclg1, Nr1d1, Mrps18b, Rexo1, Jagn1, Ddit3, Rbm25, Qrich1, A430005L14Rik,
BC048644, 4930455D15Rik, Ccdc191, Gm19619, Ccdc86, Ap3m1, Hnrnph3, Cetn3, Taf12, Gm10373, Zcchc7, Tmed1, B230217O12Rik, Nipbl, Klhdc4, Ppia, Espl1, Glrp1, Zfp386, Taco1, Pabpc1, Fam149b, Urod, Hmga2-ps1, Gtf2f2,
Atp5mc1, Mix23, Shmt2, Mtfr1l, Nop10, Paics, Emc1, Tuba1b, Gpt2, Atg13, Zfp438, Ampd2, Dkc1, Psat1, Pla2g2e, Cnpy2, Cops7a, Slc33a1, Rabggtb, Trmt1, Eny2, Cog8, Rnf151, Tnfaip1, Supv3l1,
U2af2, Sdc4, Trmt61a, Polr1g, Mbd6, Dnajc16, Atp5mk, 2310068J16Rik, Cycs, Wrap53, Mdh1b, Airim, Dnal4, Qtrt1, Gm10052, Tcof1, Anapc10, Mcrs1, Clptm1l, Swsap1, Commd5, Polr3d, Bcdin3d, Eif4a2, Baalc,
Nvl, Selenok, Mob1a, Mast2, Mtg1, Yars1, Alyref, Nup155, Srm, Akap1, C030016D13Rik, Snhg16, Ccdc163, Gstcd, Polr3f, Snord35b, Stam, S100a1, Cmc1, Gphn, Mrps5, Nop58, Rubcn, Top3a, Actr6,
Ddx10, Dzank1, Ndufaf5, Sdad1, Ubap2, Ciao2a, Ppp1r14b, Ifrd2, Gosr1, Map4, Yju2, Tmprss9, Rps6, Dhrs13, Rps12, Zbtb11os1, Sesn1, Cct5, Eif4a1, Snhg10, Asxl2, Wipi1, Arpc3, Gpn3, Gadd45a,
Slc7a5, Ddx52, Trmo, Mir688, Tmem43, Hk2, Mdn1, Alg3, Tbc1d15, Snora78, Tmem240, Mrpl35, Rps27a, Atf6, Sil1, Ppil3, Slc6a9, Slc25a39, Gorasp2, Dars1, Ipo4, 4921536K21Rik, Ccn4, Ppm1a, Atp5pb,
Pdap1, Timm9, Eef1d, Gm13363, Atad3a, Pdss1, Mtnap1, Xpnpep3, Ddx42, Syne3, Sphk2, Tbccd1, Naca, Snord19, Rheb, Tbc1d22a, Dync1li2, Lgals3, Ilf3, Rbbp5, Map2k3os, Trmt6, Fnbp4, Yipf2, Itgb7,
Ears2, Siral2, Dohh, Adh5, Kctd9, Snd1, Sp1, Mthfd1, 3000002C10Rik, Rnh1, Hhipl1, Ufsp2, Ccny, Natd1, 1110002L01Rik, Rplp2, Farsb, Dtl, Vstm2l, Cavin4, Tbck, Pus7l, Nolc1, Ttc8, D330041H03Rik,
Hnrnpul1, Dhrs7, Psmd3, Nop56, Prdm4, Mybbp1a, Rad51ap1, Mrpl43, Rpl19, Tmppe, Ints7, Gys1, Ube2c, Sf3b3, Iscu, Zwilch, Ift20, Birc6, Ptprs, Ddx19b, 4930578M01Rik, Irak4, Ormdl3, Vdac2, Scarna13,
Ywhag, Ttc27, St13, Fbxl20, Pus1, Snora33, Eftud2, Rpl3, Unk, Rcbtb1, 1600020E01Rik, Ferry3, Gga3, Ddx21, Nupr1, Fbxo48, Ddx31, Fscn1, Gm6644, Slc39a9, Atl3, Polr1a, Aup1, Col5a3, Cpsf1,
Isy1, Ptges2, Nup205, Tars1, Dnajb11, Eda2r, Pla2g6, Zfp146, Fastkd2, Ptcd3, Mepce, Mrpl34, Pih1d2, Nsun2, Sart3, Klf9, Cenpp, Spout1, Tob2, Mllt11, Trmt10a, Tmem185b, Alpk1, Senp5, Ahsa1,
Phb1, Surf1, Mnd1, Tns2, Maz, Rasa3, Odad4, Ube2g1, Gja1, Catsperd, Snord32a, B3gnt2, Taf8, Txn2, Anapc11, Per1, Emc2, Lmbrd1, Slc49a4, Rpl13a, Camk1d, Foxn2, Gm4262, Tma16, Ppat,
Nop16, Katnal2, Tm9sf1, Spred2, Utp25, Tfip11, Chchd4, Aldh1l2, Heatr1, Rpl14, 1810024B03Rik, Pak1ip1, Rpl37, Bud31, Zswim8, Lamtor2, Map3k11, Ppp1r13l, Snord1c, Klhl28, Zranb2, Cep76, Shc1, Ssmem1, Txnl4b,
Chlsn, Hars2, Snx1, Lrrc51, Pck2, Zcwpw1, Rpl7, Anp32b, Jmjd6, Sec61b, Qtrt2, H13, Jag1, Abca12, Snx5, Dph5, Cct6a, Ehmt2, MLL2, Snw1, Snord52, Cox18, Snord96a, B9d1, Ak2,
Bcas3, Stamos, Acsl5, Hadhb, B3galt6, Extl2, Pi4kb, Josd2, Aaas, Pnpo, Nhp2, Fosl2, Atf7, Myg1, 2310043O21Rik, C030006K11Rik, Pcdhgc3, S100pbp, Iars1, Ece2, Cs, Pkm, Snord57, Tbc1d13, Ddx39b,
Nbr1, Zfp623, Tle3, Sco2, Junb, Ube2i, Hectd3, Ankle2, H4c14, Rangap1, Srd5a1, Hagh, Zfp91, Pik3ip1, Adamtsl4, BC025920, Fars2, Pum3, Nme6, Wars2, Cdca8, Gm10658, Ing5, Avpi1, Polr2l,
Vars1, Ankrd13b, Blcap, Trim47, Rpl18, Rpl8, Fbxl9, Hsf1, Abca1, Ulk3, Llph, Ilk, Mettl1, Rmc1, Mbtps2, Eif3e, G6pc3, D030028A08Rik, Cdk7, Kif2c, Neurl2, Smcr8, Mir3069, Cacng1, Dazap1,
Dguok, Dcun1d1, Nckap5l, Rps10, Faf1, Arv1, Dph6, Med11, Togaram1, Zbtb10, Zfp335, Dbp, Anapc7, Lars1, Xpot, Psma5, Pvt1, Rtbdn, Wdr62, Cct4, Ubb, Fdps, Harbi1, C230035I16Rik, Nuf2,
Mcm8, AI462493, Tfap4, Mir1941, Npas4, Trim65, Asb5, Ecd, Nol8, Mir3109, 1700028E10Rik, Lonp1, Pelp1, Ints12, Rad17, Mrpl21, Mtdh, Cebpb, Rabl2, Sec23ip, Golga5, Mkrn3, Cdc73, Zfp457, Vdac1,
Slc30a7, Zbtb11, Cks1b, Lztfl1, Fbxo32, Mir345, Thoc1, Pycr1, Snhg17, Mthfd2, Atp5mc2, Sertad2, Dnaja3, Ddx18, Tomm5, Pbld2, Obi1, Tasp1, Wdr77, Septin11, Ppp1r10, Gtf3c4, Mnt, Pom121, Rpl4,
Nup58, Hoga1, 2310001H17Rik, Samm50, Tomm34, Ccdc126, Timm29, Gm16853, Mrpl23, Alad, Irf9, Alyref2, Tasor, Eif5a, Uba1, Grn, Nfe2l1, Nars1, Ap4m1, Stx16, Slc38a7, Ufm1, Rida, Adck5, Polg,
Miga2, Rps5, Ap2m1, Rps6ka5, AV051173, Ubr5, Med20, Twnk, Vav2, Tcp11l2, Snrnp200, Pkhd1, Nif3l1, Wdr81, BC018507, Per2, Mir707, Calcoco1, Nudcd1, Ctsa, Nme1, Vcf1, Drg2, Ddx56, Pitrm1,
Rpf2, Snord43, Ccng2, Pyroxd1, Cltc, Sae1, Cbx5, Bop1, Cox20, Nip7, Ercc6, Nop14, Dnaaf19, Aatf, Chrna1, Orc2, Lyrm4, Mrto4, Zhx2, Ptp4a1, Glrx5, Rps2, Mthfd1l, Timm21, 2610005L07Rik,
Ube2g2, Hspbap1, Lrrc24, Rrp8, Eldr, Tnpo3, Bcl7b, Arl6ip5, Abce1, Foxj3, Fkbp11, Osgep, Thg1l, Usp2, Tbl1x, Acsl6, Mrpl13, Htra2, Skp1, Dusp18, Tbc1d17, 1700084E18Rik, Itgb5, Rabl6, Zbtb37,
Zfp729a, St3gal1, Zbed5-ps, Atp5f1d, Hbp1, LOC100504608, Cenpw, Amd2, Sec11c, Tbc1d25, Gorab, Nup214, A930005H10Rik, Chgb, Pes1, Nme2, Tsr1, Top1, Snhg26, Gm5643, Snhg5, Cnot9, Taf9, Rad1, Lrsam1,
Pim3, Hdgf, Hoxc13, Rtel1, Ung, Sgsm2, Dync1li1, Sec61a1, Zfp566, Mir206, AA415398, 1700012I11Rik, Mir1894, Cmtr2, Prorp, Brix1, Snord2, Alkbh5, Mir499, Snord93, Snora52, Rpl30, Hsf2bp, Noc3l, Rpl7l1,
Psmd12, Pigg, Aldh18a1, Slc1a4, Mettl2, Dpagt1, Psmc5, Riok2, Anapc1, Snord49b, Iqcg, Abhd8, Eif2s2, Gm2093, Cry1, Atpsckmt, Snord45c, Tgif1, Xbp1, Mir320, Tmem131l, Tigd5, Bag6, Capn10, Slc19a1,
Glb1, Parl, Rack1, Dffb, Rrn3, Mir5121, Ppp4r3b, Tbrg4, Snord100, Fzd7, Rrp1b, Lurap1l, Cmss1, Ttc33, Tspan4, Krt80, Sap30bp, Zfp444, Erh, Fads3, BC003965, Cstf2t, Nup85, Snhg15, Eif2s3x,
Snord35a, Capn2, Sdf4, Nr6a1, Prdx1, Nup54, Cfap298, Pprc1, Snord49a, Fcf1, Pwp2, Ttc21b, Gpatch4, Ccdc47, Fhip2a, Nacc1, Slc35e4, Snrpg, Ptma, Gosr2, Atf4, Zfp280d, Lrr1, Rrs1, Ppp2r3c,
Tmc8, Morc3, Lsm14a, Incenp, Ran, Rbm15, Ezh2, Atp5mg, Caprin1, Vps4b, Gm12191, Iqce, Vipas39, Hacl2, Tm9sf4, Kif20a, Thumpd1, Rptor, Zfyve26, Tti2, Ncln, Ubfd1, Ighmbp2, Snord65, Zc2hc1c,
Snord16a, Mettl21a, Cdk5rap3, Gm17801, Trpm7, Timm10, Tmem109, Cep104, Crebrf, AU019823, Nufip1, Chchd2l2, C87436, Aars1, Cactin, B130034C11Rik, Atg101, Pdxp, Ctxn2, Tomm20, Rps11, Ndufa7, Sh3gl1, Gabarap, Mrpl36,
Polr3h, A730008H23Rik, Pik3c3, Cox7a2l, Hdhd3, Slc9a9, Esf1, Tmem120b, Trub1, A530013C23Rik, Zfp451, Trp53, Serbp1, Ftsj3, Mcph1, MIR3096B, AI316807, Tial1, Vma22, Fam168a, Wdr36, Psmd1, Gja10, Scfd2, Rab10os,
Ttc13, Mapkapk5, Hadha, Lrrc8a, AW549877, Arid2, Vmp1, Psph, Tmc6, Sgf29, Ino80, Coxfa4, Herpud2, Cep57l1, Rdh10, Arhgap11a, Galk2, Oser1, Brca1, Smc2os, Wdr4, Npm1, Dcaf13, Zfp738, Txnip,
Rbm4, 4833417C18Rik, Eif1, Man1a2, Imp4, 5430402O13Rik, Timm22, Mcm7
